# UMP biosynthetic process

Organism: Macaca mulatta
Source: Gene Ontology annotations
Aspect: biological process
Evidence codes: IBA biological aspect of ancestor; IEA electronic annotation

The chemical reactions and pathways resulting in the formation of UMP, uridine monophosphate.

Genes annotated directly (1):
- UMPS (uridine monophosphate synthetase): involved in, IBA; IEA

Further genes annotated to more specific terms (8):
- UCKL1 (uridine-cytidine kinase 1 like 1)
- HP (haptoglobin)
- CAD (carbamoyl-phosphate synthetase 2, aspartate transcarbamylase, and dihydroorotase)
- UCK1 (uridine-cytidine kinase 1)
- UCK2 (uridine-cytidine kinase 2)
- CDA (cytidine deaminase)
- UPP1 (uridine phosphorylase 1)
- DHODH (dihydroorotate dehydrogenase (quinone))

Identifier: GO:0006222
Synonyms: UMP anabolism; UMP biosynthesis; UMP formation; UMP synthesis
Parent terms: is a pyrimidine ribonucleoside monophosphate biosynthetic process; is a pyrimidine ribonucleotide biosynthetic process; is a UMP metabolic process
Child terms with annotated genes: 'de novo' UMP biosynthetic process (4); UMP salvage (5)
